Organism: Mus musculus
Source: CellMarker 2.0
Tissue: Brain
Condition: normal

Marker genes (1):
- IL-7R: experiment (PMID 33859041)

Cell type: Memory precursor effector cell, Brain
Papers: E2A-regulated epigenetic landscape promotes memory CD8 T cell differentiation. Proceedings of the National Academy of Sciences of the United States of America 2021 (PMID 33859041)
